Organism: Homo sapiens
Source: Harmonizome dataset Pathway Commons Protein-Protein Interactions
Set type: interacting protein
Association: protein-protein associations from low-throughput or high-throughput protein-protein interaction data
Measurement: association by data aggregation

Genes (2476):
SRP54, LRRC59, PSMG2, EPB41L1, PSIP1, ILF3, PRPF6, MAP3K7, KLC4, ALPP, PHB2, CPAP, SPTBN2, TPR, EIF3I, CTTN, PLA2G4B, CAPN1, KIT, GBF1, CUL4B, ACBD5, ANXA1, GAPDH, HBG2,
PURA, MAPK13, BCCIP, NSUN2, CHLSN, PCMT1, COPA, RPL8, TLN1, TNK1, CARD9, COPZ1, SIRPA, NEK1, HUWE1, CPSF7, MET, MARK3, ULK3, EIF2AK2, CNOT3, PRKAG2, KRT3, PTGFRN, NAP1L4,
BEND5, RICTOR, TUFM, CHI3L1, DOK1, SFT2D3, EPB41, MAPK8IP3, IPCEF1, CALR, SAMHD1, IQGAP2, TJP1, SRP9, TUBB, CADPS2, STX7, NCAPG, MISP, PDCD10, MAGED2, TKFC, CORO1C, EXOC8, TP53I3,
MRPL19, EXOC2, SLC25A13, RSF1, TRA2A, RPS6KA5, PIN1, SERBP1, DCUN1D1, ZMPSTE24, CHMP5, COPS6, EPS15L1, WDR48, KRT7, RPS11, SEC22B, ARRB1, ZNF326, DSG1, SPIRE1, PKN1, CAPN2, ARHGEF2, SET,
PLEK2, MLF2, TIMM50, STAT1, C1QBP, NCKAP1L, KRT6B, DGKZ, EED, RPS3A, RPS14, DNAJC10, THOC6, PTK2B, PLEKHA7, NOP10, H2AC13, IPO9, TSR2, HDAC6, RPL23, TNRC6B, RPL11, EXOC4, TP53BP1,
ARRB2, ANPEP, RNPEP, SART3, AXIN1, FLOT2, IDS, YBX1, PCK2, VIM, PCBD1, DDX50, ATM, ATG4B, RALA, UQCRC1, VCL, ARAP1, MATR3, DNAJB5, PTGES3, SRPRA, IFIT5, PFKFB3, SLC25A1,
PPA1, MAGED1, GNS, PEBP1, IPO4, DYNC1I2, SIK3, IDH1, CPNE3, EIF2B2, CSTF3, PSMA5, PABPC1, LRRK2, KRT85, PLCD3, SNX13, TNK2, TEC, TOMM70, WNK2, VPS25, AZI2, HSPH1, SEC16A,
SEL1L, CAVIN1, RHOB, DHX36, ANAPC1, SRI, GNB2, NIF3L1, GTPBP4, PSMA1, ZC3H15, SMARCB1, SCAMP3, HERC2, ATAD3C, PRKDC, TPD52, CPA1, DDX20, SNX2, STX17, CHMP1A, NCBP1, INF2, GET3,
TASOR2, MRPL13, HSPD1, CS, RBM28, CTPS2, RPA3, CUL9, SIPA1, DRG1, AP4B1, NIPSNAP2, ACTR1A, DNAJA1, BLVRB, DOCK5, CTNND1, POF1B, PUM1, FBN2, SMARCA4, PTK2, DNAAF5, APEH, STARD5,
SERPINB3, TJP2, MELK, MVP, BPNT1, SAMM50, DSTN, RBMXL2, GTF2B, GNL2, DOK7, CA4, CCT6A, POLR1A, ACTA1, AP1S3, GNL3, NUCLEOLIN, GEMIN5, RAB19, TFAP2A, YWHAQ, ABAT, TUBB8, EMD,
EXOSC1, EIF2B4, DIRAS2, EBNA1BP2, PPP1CA, SLC25A11, CNN2, FKBP1A, EPPK1, VPS26A, RPL18, MTPN, PUF60, TUBA1B, SRSF1, KCNH2, PPM1B, KIF4A, MAP2K3, DARS1, KRT33B, OLA1, APEX1, PSMC4, RAB10,
TRAF2, ARRDC3, RAVER1, CTSD, RPRD1B, DGKQ, ANXA7, TALDO1, HSPA6, CDC42BPB, ABCD1, RAB3GAP2, PA2G4, CASP3, RPS27, KANK2, CNN3, PXN, ENO2, TIAL1, BAG6, LRBA, NOMO1, STX12, HNRNPAB,
LRRC47, MYH11, PSMC3, SNRNP40, RPA1, DPF2, UBR4, STK3, GRK2, AKR7A2, PFDN2, BRIX1, MYH14, MX1, PFN2, NDUFB9, DNM3, PFN1, DDX1, HEATR1, ATXN10, GLMN, XPNPEP3, APRT, PI4KA,
SEPTIN10, FARSB, TRIM41, COX6B1, LTN1, RO60, CYTH3, MAD2L1, ITGA3, LAMB2, LAMP1, H2BC7, SLIRP, SNRPF, AP4E1, WASL, WIZ, GBE1, OPTN, RBMX, SPECC1, ACOT8, PCCA, VPS33A, EIF4A1,
NFKBIB, ANXA5, STAG1, ATAD3A, SLC25A33, DGKE, SVIL, PIGS, NUDC, SETD3, PKN2, ITGB5, PRH2, MYCBP2, PDCD4, RAD50, ESR1, KRT76, MYO7B, AKT1, RIGI, H3-4, ACTR3, SRPX, AGO2,
NCCRP1, TOMM34, DGKK, FANCD2, EEF2, BLOC1S5, RPL36AL, MTAP, CHMP4B, SCAMP2, PLEKHA2, LTV1, SCYL2, RPS24, SF3A3, SNAP23, MACROD1, MAT2A, CLTCL1, CUL2, POLR2E, STOML2, BUB3, PRKAA1, ISG15,
SNRPD2, CSNK2A2, GRK3, VAMP7, KHSRP, RAB6A, AKAP8L, RBM4B, GALE, TACC3, CLINT1, RPS25, PGAM1, UBA5, GPN1, NAA15, ILF2, AGR2, PPP1R9B, DCPH1, BAG4, H2AC1, TRIM21, STX4, UBAP2L,
NUDT16L1, PSMC6, SNRNP27, TLN2, CLDN3, AMPD1, SRSF5, PDCD6IP, HNRNPDL, MUC13, RAB3GAP1, BAG2, ZFPL1, KPNA2, RPL13A, HDAC1, FCHO2, CELF2, SERPINB13, IMMT, RPL4, RAB43, EHD4, DOCK8, GART,
TGM3, TFRC, MPP2, KTN1, GALK1, KLC2, DNAJC6, FKBP8, YWHAZ, GRB2, RARS1, ROCK1, EMG1, RRS1, STAT5B, PLOD1, RPL28, PCBP1, PRKD1, KIF23, VSIG8, APOB, TTN, RPL23A, NDUFS3,
HMGB1, SIK2, LDHA, CD9, FAR2, CAT, AIFM1, SMAD4, SEPTIN9, TXN, KRT14, SHOC2, LGR5, GNA13, MYL6, ITGAV, SRRM1, PDHB, DDX54, SRPK2, TTBK2, PLOD3, ANXA2, DNMBP, NUP214,
HNRNPA3, ATG7, MCM4, STX3, ACAT1, PSMA6, CAND1, FAU, UQCRC2, NUP153, RBBP4, SNRPE, SUN2, ACSL5, PGK1, TMED2, IQCB1, RPS4X, KRT13, DNAJB6, EZR, RPS18, MSN, VAMP2, COMMD5,
UNC45A, GPC4, SRC, DOCK6, DDX39A, AP1G1, PAXIP1, TNFAIP8, RPS10, HTATSF1, LRCH4, GOLGA2, FUBP1, SLC25A6, SERPINH1, AAMP, ABR, EIF4B, MAP3K1, GOLIM4, ATP1B3, DNAJB11, CYTH1, LANCL1, MAPK3,
SH3KBP1, SEC24A, DDX27, SGPL1, WASHC3, GPI, ALDH1L2, STRAP, CRKL, RCN1, ATP6V0C, NSF, CDH1, HSPA1B, ATP1A1, XPOT, TYMS, ARHGDIB, TOP1, RBBP6, KNTC1, DTD1, RBM10, CSTA, FMR1,
ELAVL1, OGDHL, USE1, CST4, NCKAP1, REL, LARP1, ATP2A2, RPL17, APLP1, PRPF39, JAK1, SCFD2, PRDX3, GMDS, GLA, DDX5, NME2, MLEC, IRS4, HNRNPUL2, RPF2, TAB2, DNM1, PITPNA,
DAGLB, ARHGAP32, ARPC3, PLA2G4A, H2AC12, RRP1, PCNA, G3BP1, NOC3L, NXF1, GRPEL1, PLLP, WDR36, SND1, AGK, PKP1, DSP, CHTOP, LAP3, GMPS, LIMA1, KRT82, SCP2, LRPPRC, RPS2,
ALYREF, HIP1R, CAPG, ATP6V1G1, VPS51, GDI1, HNRNPA1L2, RPL26L1, RNPS1, EPS8L3, RALY, EPS8, PRKCA, EXOC7, UBE2NL, RPL30, PSMD12, IARS1, ST13P4, XRCC4, RANGAP1, VPS45, EPS15, WASHC4, PRRC2C,
HSPA5, SRSF11, CALML5, SLC2A14, HPRT1, SNX3, GUCY2F, H1-10, FUS, ACAA1, TKT, MALT1, VCAM1, COPS4, DNM1L, P4HB, QARS, OSBPL10, STXBP3, POLR1C, SFN, YARS1, KRT80, HMGB2, SAR1B,
VTI1A, XPO7, BYSL, CCT8, TMED9, MAPK8, TSLIG3A, YTHDF2, TFE3, VPS16, ACACA, OSBP, UTRN, GTF3C3, ESD, PIK3C2B, ALDH9A1, LRRC57, SSB, CPSF1, TPP1, NACA, RPL37A, PHB1, COPG2,
SPTBN1, CNOT9, HNRNPD, RAP2B, ETFA, LMAN2, PFKM, STX1A, MRPS22, ANXA11, CCDC22, POTEKP, PRPH, TF, ECH1, PRMT1, URGCP, CYRIA, SEC31A, HNRNPM, SF3A1, MRPS34, EPCAM, HBE1, RACGAP1,
SNX9, EIF2D, CALM1, RAB11FIP5, RRP12, RPL36A, JUP, UBR5, YWHAG, PRMT5, HAT1, STXBP2, PABPC3, CDK2, SCAMP1, TRADD, UBE2L3, RPS28, TMOD2, PIK3R2, FKBP4, SIN3A, HDAC5, QKI, SNRNP200,
KRT77, SDHA, EIF3F, RELB, TOM1, KRT5, TANK, PAIP2, LMO7, SERPINB2, HNRNPUL1, RPS3, AGPS, SRSF2, IQGAP1, HDAC2, DHX30, CHUK, RAB21, REPS1, PCBP2, INPPL1, SRP72, YBEY, PRPF4,
EXOSC3, HMGA1, RTRAF, C8orf33, SCRIB, EIF3E, RAB12, C18orf32, PAFAH1B2, LGALS3BP, CUL4A, RCN2, CCT3, RAB2A, RAB39A, PPIL1, PDIA3, ST13, GGA1, MOGS, TIMM44, SLC25A5, HSD17B10, TUBB6, CIZ1,
TBC1D2B, GABARAPL2, YWHAE, FLNC, GSK3B, SYNCRIP, PSMA7, ALDH3A2, VPS4B, RPL27, SDCBP, HTT, RAB7A, BCKDHA, LARP4B, RIF1, ARL6IP1, PICALM, GANAB, COG3, RPS15A, RAB23, CTNNA1, CUL3, SUMO2,
DMD, RGS3, NSDHL, SDF4, PRKAA2, THRAP3, TPX2, ITGA4, SHMT2, CCT2, TBL2, AGO1, AP3D1, SCYL1, DPY30, DDX42, NAT10, ACSL3, ABCD3, MROH1, ATP2B4, ABCE1, F8, ALKBH7, BZW1,
SFPQ, MYH10, SNAP91, SAFB2, KRT18, MYO1F, FTSJ3, DHX57, CKAP4, SPR, EPB41L2, SARS1, DDX41, DHCR7, TXLNG, PRP4K, EFTUD2, PACS1, PDHA1, CFL1, ARHGAP1, EIF2B1, CENPV, M6PR, RPL29,
NQO1, DDX3X, RPS6KA3, PGAM5, HLA-B, UBE3C, FYN, PAN2, ATG5, OPA1, S100A11, PPP1CC, ACTG1, ATP6V1B2, SMARCC2, SACM1L, WDR5, AP1M1, KLC1, RPS6KA1, RAB5A, RPL7A, MYOF, TCP1, NEGR1,
PEF1, DNAJC7, PGAM2, SMAD2, GNB1L, CLIC5, TOM1L1, PYGL, COX5B, ARHGEF7, COG6, ATR, ELMO2, PIM1, ATXN2L, PRDX6, ALAD, PLEKHG3, KHDRBS1, PPP1R12A, GPRC5A, SYNE2, ARF3, RPS13, ARRDC4,
RACK1, OAT, TAGLN2, PDLIM5, RANBP17, PRKCI, RPS6KA4, IDI1, SF3B1, RTCB, RAC2, MCM5, AK2, SRP68, NHERF1, PTGES2, WASHC2C, PPP1R7, QDPR, ACTN4, H2AC21, RRBP1, STK10, EIF6, HNRNPR,
SYNJ2BP, STIP1, NKRF, RPLP2, CTSH, APOE, YAE1, NDUFB10, SMG1, RAP2C, RPS29, SMARCA5, EPRS1, MLST8, CYCS, ANP32A, EP400, DDX17, GABARAP, FANCI, RAB9A, DHX15, WDR18, MYL12B, GP1BB,
LRP4, UBE2I, NME1, SNX12, KIF2A, NDUFA2, RAB15, STK38, AP2B1, KIF2C, MSH2, NRAS, TRIP13, GFAP, PRR4, NTPCR, MAPK7, RANBP9, YTHDC2, HSPB1, ALPG, SWAP70, DHRS7, CTSA, GPM6A,
EFHD2, FUBP3, ADAM10, RRM1, NEK9, FADD, KIF1A, ASPSCR1, SRP14, HADHA, EXOSC9, STAU1, PSMC5, HEATR3, RUVBL2, H2BC13, SACK1H, ERLIN2, KIF3A, SLC6A1, SEC63, MARK1, STMN1, FTO, DOCK1,
PDS5A, VPS37B, G6PD, STK38L, WNK1, DDR1, MYO1D, ROR2, ERBB2, CPSF6, PSMB5, VDAC3, TENM3, ZW10, DHX8, FANCE, GNAT3, SEPTIN2, MYBL2, GNPAT, LYZ, TEX10, HBA2, EP300, USP9X,
COPS5, OTULINL, NUP93, CD59, DHX16, ITGA2, AIMP2, CLIC1, NHP2, SMCHD1, MTREX, SLC30A9, CBR1, PTER, PSMD14, CASP8, H1-4, COPS8, CNGA3, ATP4A, SNRPA, DAZAP1, CKAP5, RPL18A, SNAP25,
CAPZA2, ERH, ACSM3, PSMD7, GLO1, NDUFA5, ALDOC, RCBTB1, NFKB1, RILPL1, HSPG2, KRT9, SYP, FYCO1, ZNF207, RMND1, WASHC5, FAS, TFAM, CCT7, RHOC, FIG4, RPLP0, MCC, VPS13D,
SUB1, NDUFS1, AP1B1, SPECC1L, PPP2CB, BCLAF3, TPT1, DNAJA2, RPL35A, KRT73, SURF4, FEN1, FNTA, PIGK, NOP2, COPS7A, UBXN1, PLXNB2, IQGAP3, EPB41L3, RPL24, SNCA, MAP3K8, IGHG2, SHMT1,
GSTK1, PRKCSH, H1-3, OGDH, STAM, TBC1D15, ARMCX3, AZGP1, RPL36, UBA52, DECR1, HNRNPK, GPA33, CNBP, RASSF5, DDX6, INTS1, DPYSL2, SHC1, SYNJ2, MAP4, EXOC3, ITGA6, UBL4A, TARDBP,
RPL35, NOP56, ACTA2, TRIM28, PDZD8, AKAP8, ZFYVE9, RPL26, CDC5L, PABPN1, DIDO1, GMPPA, ARF6, ATP1A3, KRT31, NFKBIE, FCSK, RBM15, SKP1, ACO1, RPL5, MOV10, CUL1, PPIH, TRAP1,
BCR, PHF5A, VAPB, TBC1D4, NFKBIA, CDA, NUP188, ATAD1, DNAJA3, RAE1, NUAK1, NOP58, HARS1, GPC6, CBR3, VPS33B, MOSPD2, PELP1, EEA1, GNAI1, MAPRE1, STXBP5, ACOT13, TNFRSF1B, CD81,
KIF5A, PSMB2, RNMT, MARK4, CDK5, TPD52L1, CAB39, VAV2, CYTH2, HNRNPF, RPS16, COX5A, FNIP1, COPB2, STAMBPL1, RAB8A, TECR, SRSF4, PSMC2, TRAPPC4, PKM, LYPLA1, SLC2A3, HSPA8, ATP1A2,
CHMP2A, GFM1, SORBS1, MARK2, RBM3, UBA7, SH3BP1, SDHB, RPS7, SIGMAR1, NDUFA9, RAP1GDS1, HAX1, RTN3, SF3B3, SERPINB6, TTLL12, SAR1A, KRT17, PPP4R3A, MAP1LC3A, IGF2R, ARHGAP8, ACOT9, GSTO1,
TARS1, RCC2, WWP1, RAB33B, RAB18, CYFIP1, SNU13, RRAS2, FERMT2, PRR5, EPN1, HGS, PTTG1IP, PTPN9, PSMG1, AHSA1, UBE2O, VAMP3, COPE, DAB2, MAP2K4, CD44, PSMB4, GSN, ATP5F1A,
CDYL, CYRIB, ATP6V1H, HLA-A, RBM39, PRDX1, CNOT10, EXOC5, ACTBL2, ANK2, USO1, KRT27, RAB11A, CAMK1D, MPP1, RABL3, CORO7, PDIA6, RNH1, DDOST, GNAI3, KPNB1, COBLL1, RPS12, CYP2C8,
GNAS, CCDC50, TNPO1, RAP1B, ARHGAP35, BLOC1S1, H2AC14, VPS29, EPB41L5, TXLNA, SQSTM1, GRIN1, LUZP2, MRPS28, HNRNPC, EPS8L2, NRDC, CLNS1A, ATG16L1, STX16, COX6C, RPL38, GLRX3, EEF1G, AP1S1,
GAR1, MCM3, EML4, SMC2, PRKACB, COA6, PWP1, ANKFY1, CTPS1, PRPF38B, GDI2, SLC7A1, H1-2, PPA2, SPART, PPP1CB, RAB5B, VTN, PSMD2, FAM120A, KLB, FAR1, DDX24, DNMT1, USP15,
STAT3, EIF3B, TUBB3, PPM1A, SPIN1, RSU1, SERPINB4, CORO1B, STOM, GSK3A, ATP6V1A, RELA, H2BC21, DDX39B, BCAP31, TNPO2, LUC7L3, SNRPD3, RPL7, ATG4A, UCHL3, NSMCE3, AP1M2, KYAT3, ADK,
ZCCHC8, RFC4, RBM14, SFXN3, RPL7L1, CTSZ, ADD3, HLA-H, UNC80, THEM6, KCTD12, CANX, ELMO3, IMPDH2, EIF4A3, KIF5C, AHCY, COLGALT1, ADRM1, COASY, TUBA1A, CNOT1, UGDH, SSRP1, AURKB,
CDCP1, EHD1, SGK3, IKBIP, MCM2, MYH9, AP2A1, ATP5F1C, STX1B, VPS36, ILKAP, SNX4, ROR1, MAPK1, SCFD1, ACTL6A, MAP1LC3B, ATP6V1C2, ARHGEF1, DST, MAP3K10, SRSF3, ECSIT, NPTN, KIFC1,
AP3S1, TUBA3C, SNX5, ATIC, POLD1, PHLDB1, FOXK1, BASP1, RPS20, OCRL, EIF4G2, PIP, ENO1, RHOG, CASP10, SMC4, SCAP, VCP, RBM12, FLCN, RHEB, HEBP2, EDC4, MYO6, RAC1,
ATP9A, BAZ1B, MRPS9, ACADM, KEAP1, TUT4, EGFR, BACH2, TCOF1, SRSF9, G3BP2, RPL10, FZD5, OTUB1, GOPC, GOSR1, RCC1, RANBP6, ITGA5, PRNP, ALDH18A1, MAPK14, SQOR, WDR11, NOM1,
MRPS6, PPT1, FLNA, EWSR1, FERMT3, PLA1A, GFPT2, COPS7B, MCM7, DDB1, SLC1A5, ADAMTSL4, APOL2, HK2, ALB, ATP6V0D1, ABO, TMOD3, KRT78, TPM1, RIMS1, LGMN, MRPL43, POTEE, STEAP3,
COPB1, LMNB1, NUDT21, DGAT2L7P, UBE2M, FAF2, USP24, LCP1, PLIN3, RPS17, GAK, RBM4, DHX9, TIA1, NPM1, IKBKG, SRSF7, DHRS2, FASN, STK4, PLRG1, H2AC19, PLEC, ERG, TGM1,
PABPC4, NDUFA13, ACSL4, CNPY3, NEDD8, SERPINB1, GGA3, DSG4, BCLAF1, S100A8, RPL27A, HSPA7, AP3B1, H2BC11, PCM1, NDUFV2, CBL, PTCH2, GLUD1, UBQLN2, H1-1, POLR1G, APOBEC3C, MIDEAS, ANKRD17,
EPN2, ASNS, SEC23B, ATP6V1C1, ZNF638, HEBP1, SGTA, TP53BP2, CALCOCO2, XPO1, PDS5B, TPI1, MRPS23, FAM91A1, ZC3H4, YIPF6, FIS1, MAPKAP1, RPLP1, NECAP1, RPL22, ITGB1, RHOT1, MED14, RFC2,
SLC25A3, SEPTIN11, ANXA9, CBX3, CIRBP, COPS3, NASP, NONO, XPO4, BABAM2, IKBKB, HNRNPH3, POP1, CBS, GNB4, MAP1A, PTPN11, H2AC20, GNA11, S100A9, TPD52L2, MYBBP1A, AIDA, EXOSC2, GRSF1,
GAA, SCCPDH, RPN1, STAMBP, SRRT, H2BC12L, SERPINB8, IGHM, CTNNB1, CCAR1, LLGL2, CAD, MYB, KIF5B, EIF5, H2BC17, PTBP1, STBD1, UBB, DUSP3, PSMD4, RBBP7, FLG, EXOSC10, TMEM160,
TFG, DNAJC13, GNE, LARS1, TPM4, PSMA2, TUBB4A, SUPT16H, PSEN1, H2AC4, RPL12, CDSN, RPS26, PSMD9, GM2A, UBL5, MYL4, MDM2, MIF, RAB11B, CPNE1, ARSB, ARCN1, PRPF3, ATP2B2,
RTKN2, STX5, HSP90AB4P, YWHAH, DOCK7, LGALS4, RAB35, CCNT1, FBXO6, ATP6V1G2, RAP1A, THY1, MTHFD1, PPL, H1-0, RPS21, HYOU1, PRXL2A, SEC24B, UNC93B1, ZNF510, YLPM1, SCARB2, HACD3, TRIM24,
SUMO1, SLC2A1, BCAS2, CHD4, LASP1, ITGB4, GFPT1, AP2M1, RAB14, VSNL1, CSDE1, AP2S1, DCD, DBN1, AP1S2, ARF5, EPHA2, PIK3C2A, PFKP, CLTA, CDC73, RPL34, SYNE1, SEC61A1, PRKCB,
DNM2, CAPRIN1, FZD2, ARHGEF10L, U2AF1, USP39, LBR, VTA1, GGA2, CD63, ZRANB2, GNAO1, DLD, NDUFS5, LARP4, B3GAT3, UCK2, AP2A2, CSNK2A1, DIMT1, BRI3BP, SHCBP1, PPP5C, GYG1, EHMT2,
IQSEC1, RPL19, ACTN2, ERGIC3, MRE11, UBE2N, LACTB, SLC3A2, PRPF19, CAMKK2, VDAC1, PSMD6, ATL3, PHACTR4, POFUT2, ALDOA, PRKACA, TOP2B, HSPE1, RRP1B, ITCH, RHOT2, ATG3, MAP7D1, EIF2B5,
PSMC1, PFKL, EXOC1, FNBP1L, HBG1, FASLG, TM9SF1, NPEPPS, KLHL12, ATP6V1D, PSMB1, KRT75, MTDH, NUP205, CPT1A, CLPX, DDX18, YWHAB, RHOA, LMNA, INA, IPO7, LONP1, FLII, SRRM2,
GNA12, DEK, DYNC1LI2, TUBA4A, DENND3, USP8, SEC13, LLGL1, EIF4G3, TEFM, STRN3, PIK3R1, TMX1, TUBB4B, NOLC1, COG1, CLGN, UNG, CD2AP, SEC61B, PLCB3, GOLGA7, LPCAT1, CHD3, LUC7L2,
LGALS3, YES1, EXOSC4, RALB, DYRK1A, KIF20B, KRT6A, NUP88, PES1, SEPTIN14, SRSF10, ANXA4, PLAA, MARCKSL1, PSMB3, AIMP1, ATP6V1E1, IGF2BP3, WDFY3, PHGDH, TSPAN8, KRT6C, BLOC1S6, ATP5F1B, DUT,
ZNF512B, NUDT1, PTPN1, EIF2S1, LGALS1, SF1, ANKHD1, PRDX2, UPF1, PPIA, NIBAN2, IWS1, GRIPAP1, DNAAF4, KRT1, ALDH1B1, YBX3, EEF1A2, ACADVL, ACP1, BAZ1A, FOXK2, ATP2B1, CSNK2B, TMEM109,
SF3B2, CYFIP2, C10orf88, PRKCD, EIF5B, ARG1, NIP7, EIF4H, WBP2, SMURF1, AURKA, ACOX1, PPP2R2B, FLNB, FGD4, SNRPC, HSD17B4, SPTAN1, MAP3K11, H2AJ, STON2, HNRNPA0, SNRPD1, CISD2, ADD1,
PSMD1, ARFGEF2, XRCC6, DNAJB1, TGM2, TUBB2A, RPTN, TXNDC5, LDHB, NBR1, PRKAG1, SMARCC1, ITSN1, TNIK, H2AZ2, GEMIN4, H2AC25, ZC3HAV1L, PAFAH1B3, KCTD3, IPO5, PLS1, NUDT4, EXOC6, HRNR,
SLC25A24, HNRNPH1, AGL, AARS1, MDH2, EIF5A2, PSMD13, MAP7, RPS6KA2, AKT1S1, ACOT11, ATP5PO, TBK1, NUP210, EIF4A2, HSP90AA1, MEMO1, SNF8, PTAFR, RPSA, ITSN2, ACAP2, UBC, SRSF6, VPS4A,
RFC1, MINPP1, DNASE2, DSC1, NEDD4, RABAC1, LGR4, PRKCZ, PRKAR2A, ACTN3, FDFT1, CYP4Z2P, TRAPPC3, XRCC5, HDLBP, STRBP, ARL1, CES2, MRTO4, ACO2, CACYBP, NSMAF, MYO1A, CHCHD6, TBC1D8B,
RPL3, COPG1, HCFC1, SELENBP1, TAP1, CARS1, NR3C1, IGF2BP2, CHMP1B, CYC1, BIN1, SLC7A5, PCCB, PSPC1, BMP2K, RPL10A, LSM3, SAG, EIF4E, AMPH, DTYMK, VARS1, NUP50, HNRNPCL1, PLP1,
RAPGEF4, ANXA3, MYO18A, H2AC6, CD46, RBM22, PMVK, PNP, GRIN2D, XRN2, HSPA4, HLA-C, KRT4, SUPT5H, ACTN1, DYNC1LI1, CDIPT, LSM12, PDXK, DCTN3, KRT10, DDX47, DLAT, COMT, ASAH1,
TRIP12, SYNJ1, MACROH2A1, PPID, CALD1, EIF3H, PDAP1, U2SURP, ANP32B, GABARAPL1, RPS8, PRAF2, PDCD5, SFXN1, RUVBL1, WASHC2A, THOC2, HP1BP3, RFC5, RPA2, LRRFIP1, MYL12A, UHRF1, RAN, LGALS7B,
RINT1, SNRPB, ESYT2, EIF3D, WDR45B, BROX, ABCF1, AAK1, STXBP1, FLG2, EIF3C, MCM6, SMAP2, ACTR2, CSTB, STX18, MAPKAPK3, DGKH, SNRNP70, ACTC1, KRT8, UTP3, TOM1L2, KRAS, ECPAS,
CPD, HSP90AA2P, STARD10, EEF1D, AFDN, CAMK2D, GOLGB1, CSK, BZW2, NAPA, CDK1, SRM, PPP2R2A, HNRNPA2B1, TMED10, MACF1, ARF1, TRIO, TAF15, WASF2, SNX14, KIF26A, ACAD9, PSMB6, KRT2,
PRPF8, ZFYVE1, PLEKHH1, VDAC2, TUBB1, HIP1, GARS1, QPCT, APOBEC3B, MARS1, ESYT1, PDIA4, TUBA1C, KCTD10, NARS1, GGH, LIN7A, PSME3, GCNT1, COL8A1, HDHD5, HSP90AB1, POLR1E, TRIM25, HBZ,
PITPNB, SMC1A, DKC1, PARP1, GNAI2, DDX21, IFRD1, DGKG, SNRPG, HSPA1L, RPS9, ARHGAP4, MRPS11, RABL6, CAPNS1, GYS1, HOOK1, NUMA1, C11orf58, FBXO22, RPS23, ATP2A1, SLC16A1, TBKBP1, DNAH2,
WDR62, ITGB2, NCOA7, ZWINT, SSR4, CAPZB, PRKAB2, UQCRH, RRAS, KRT16, HNRNPA1, SNRPB2, EIF3L, RABEP1, XPO5, PAICS, EIF3G, TTC39B, CNOT11, IKBKE, COXFA4, RANBP1, MCCC2, VPS28, AGPAT5,
GET4, RIPK3, TTC9C, ATP5ME, RDX, ARPC5, NQO2, SRPK1, SLC25A12, IRGQ, P4HA2, UTP18, ANXA6, GSTP1, COPS2, INPP4B, NADSYN1, NCSTN, NUP155, MTOR, RAB5C, SYNGR2, COG4, VAC14, MRPS14,
RSL1D1, KRT19, PSMA4, ZWILCH, CPNE8, EIF5A, NECAP2, RPS19, ACLY, MYO1E, CCND1, IST1, TMEM33, FRMPD3, CLIC2, EEF1A1, LRRC15, UBQLN1, NDRG1, FNTB, NIBAN1, CLTB, GTF3C4, ZNF24, RPL6,
S100A7, CAMK2G, LPCAT2, WDR77, OXSR1, CDC42, RPS5, SERPINB12, TCERG1, RBX1, GIGYF2, NIPSNAP1, CASK, TMPO, MTA2, MAP1S, AKR1C1, GTF2I, SEPTIN8, SIRT7, MPRIP, GNB1, KRT15, ETF1, TUBAL3,
MYH1, EPDR1, ATP2B3, PGM2, EIF3A, ATP2A3, VAPA, S100A16, VASP, GNAL, CAP1, ERGIC1, U2AF2, BOLA2, CSNK1A1, MBNL1, ZNFX1, SMC3, WDR1, POLR2A, DSC2, NDUFV1, RAB1A, UBA1, DCTN2,
PFKFB2, DUSP23, GOSR2, LRRC8C, DNAH3, SEC23A, KRT71, PRDX4, H3-3A, IGF2BP1, CAPZA1, RPL13, PTP4A1, SHB, TMC1, VIPAS39, SH3D19, IDH2, VPS18, LETM2, IPO8, PIP4K2C, CCT5, SYT2, GRWD1,
GOT1, SAFB, SORT1, RPS6, KRT24, PLEKHA5, AGRN, RPL31, FER, NTM, EEF1B2, GCN1, LSM2, IGHG1, MCAM, TGOLN2, MDN1, ACSS2, CNDP2, CDC37, CDK4, RPL14, RAB17, LDHAL6A, HSP90AB2P,
ZYX, NFKB2, HNRNPL, SARNP, HADHB, ILK, MVB12A, LYAR, SSBP1, AFG3L2, PIP5K1C, CCT4, ANKRD11, GLYR1, H1-5, HSP90B1, CARM1, RPL32, SH3GL2, TAP2, USH1C, PDPK1, EIF3K, RBM15B, ATP5MG,
OPCML, RPL21, PRKAB1, RPN2, AHNAK, KARS1, MMP2, RPL10L, AIP, POLR2C, PSMD3, ATP1A4, MAPKAPK2, SEC24C, PDCD6, CSN2, TPM3, AGO3, MAP1B, WNT5A, PSMD11, CNTN1, EIF2S3, STK33, SYK,
PRRC1, CDK3, ARL8A, DDX3Y, RBM34, TRIM45, DHX29, MTHFD1L, LRP10, RPS15, DYNLL1, LDLRAP1, NRBP1, PPP3CB, WNK3, MAP3K3, FN1, LIMS1, PTPN23, DNAJC9, CSE1L, VPS35, ERAP1, SNAPIN, ARL2,
MYL6B, MSH6, PPP2R1A, HERC1, BCAP29, SDC3, RASSF1, ELMO1, CUL5, H2AC7, CHCHD3, H4C6, TRRAP, NAPG, ARR3, POLDIP3, NCOA5, MARCKS, MKI67, ACTB, VAMP8, RPS6KA6, RFC3, FSCN1, CNP,
TK1, NCALD, PPP2R2D, KIDINS220, BCL2L2-PABPN1, DLST, ETHE1, HNRNPH2, SF3B4, DAP3, DYNC1H1, AP3B2, PYCR1, FLOT1, HSPA4L, HSDL2, F7, KRT35, LIN7C, PLS3, NAP1L1, LYPLA2, HSPA9, COMMD3, DIAPH1,
TSR1, ERLIN1, PPP2CA, LRP1B, NAA38, IGKV1-5, MYO1B, FBL, RASL11A, HSP90AA4P, CHCHD2, PLEKHF2, SNX1, ALDH2, ACTG2, GOLPH3, EIF4G1, PUS1, PYGB, KYNU, SNPH, DHCR24, PPIB, TNFRSF1A, C11ORF48,
GNAZ, EIF2B3, SEPTIN7, RANBP2, RBM12B, PRPS2, EIF3M, PKLR, COX6A1, TOP2A, HNRNPU, KBTBD6, UBTF, ARPC4, MYO1C, SNRPA1, CHP1, BET1, CKB, ADAP1, SLK, ARF4, RAB13, H2AX, OPLAH,
RPL15

Gene set: CLTC
clathrin, heavy chain (Hc). Clathrin is a major protein component of the cytoplasmic face of intracellular organelles, called coated vesicles and coated pits. These specialized organelles are involved in the intracellular trafficking of receptors and endocytosis of a variety of macromolecules. The basic subunit of the clathrin coat is composed of three heavy chains and three light chains. [provided by RefSeq, Jul 2008] (NCBI Entrez Gene Database, 1213)
Link: http://www.ncbi.nlm.nih.gov/gene/1213
